MPP89
Homo sapiens, Harmonizome dataset CCLE Cell Line Gene CNV Profiles

disease: mesothelioma (Cell Line Ontology, CLO_0007858)

Set type: cell line
Association: gene-cell line associations by copy number variation of gene across cell lines
Measurement: copy number variation by microarray

High copy number (131):
- TEX11 (testis expressed 11)
- DGAT2L6 (diacylglycerol O-acyltransferase 2 like 6)
- PRSS46P (serine protease 46, pseudogene)
- PARG (poly(ADP-ribose) glycohydrolase)
- PARGP1 (PARG pseudogene 1)
- TRMT9B (tRNA methyltransferase 9B (putative))
- PRKCZ (protein kinase C zeta)
- HHAT (hedgehog acyltransferase)
- PTER (phosphotriesterase related)
- SYT2 (synaptotagmin 2)
- GUSBP15 (GUSB pseudogene 15)
- PRSS45P (serine protease 45, pseudogene)
- FAM161A (FAM161 centrosomal protein A)
- CCT4 (chaperonin containing TCP1 subunit 4)
- GTF2H2B (general transcription factor IIH subunit 2B (pseudogene))
- SMA4
- SERF1A (small EDRK-rich factor 1A)
- SERF1B (small EDRK-rich factor 1B)
- SMN2 (survival of motor neuron 2, centromeric)
- SMN1 (survival of motor neuron 1, telomeric)
- LYPD8 (LY6/PLAUR domain containing 8)
- COMMD1 (copper metabolism domain containing 1)
- GALNT18 (polypeptide N-acetylgalactosaminyltransferase 18)
- PEX13 (peroxisomal biogenesis factor 13)
- DEMA1 (DPM1 ER membrane anchor 1)
- LOC339803
- SANBR (SANT and BTB domain regulator of CSR)
- OSR1 (odd-skipped related transcription factor 1)
- MIR4757 (microRNA 4757)
- IGBP1 (immunoglobulin binding protein 1)
- LOC645949
- XPO1 (exportin 1)
- AHSA2P (activator of HSP90 ATPase homolog 2, pseudogene)
- PUS10 (pseudouridine synthase 10)
- LINC00954 (long independently transcribed non-coding RNA 954)
- TTC32 (tetratricopeptide repeat domain 32)
- SNORA70B (small nucleolar RNA, H/ACA box 70B)
- REL-DT (REL divergent transcript)
- REL (REL proto-oncogene, NF-kB subunit)
- PAPOLG (poly(A) polymerase gamma)
- APOB (apolipoprotein B)
- USP34 (ubiquitin specific peptidase 34)
- LAPTM4A (lysosomal protein transmembrane 4 alpha)
- RHOB (ras homolog family member B)
- GDPD2 (glycerophosphodiester phosphodiesterase domain containing 2)
- DLG3 (discs large MAGUK scaffold protein 3)
- GDF7 (growth differentiation factor 7)
- LDAH (lipid droplet associated hydrolase)
- LHCGR (luteinizing hormone/choriogonadotropin receptor)
- PDZD11 (PDZ domain containing 11)
- RAB41 (RAB41, member RAS oncogene family)
- ARR3 (arrestin 3)
- P2RY4 (pyrimidinergic receptor P2Y4)
- AWAT1 (acyl-CoA wax alcohol acyltransferase 1)
- KIF4A (kinesin family member 4A)
- ORM1 (orosomucoid 1)
- GTF2A1L (general transcription factor IIA subunit 1 like)
- STON1-GTF2A1L (STON1-GTF2A1L readthrough)
- HS1BP3 (HCLS1 binding protein 3)
- FSHR (follicle stimulating hormone receptor)
- SDC1 (syndecan 1)
- TRIM6-TRIM34 (TRIM6-TRIM34 readthrough)
- TRIM6 (tripartite motif containing 6)
- RAI2 (retinoic acid induced 2)
- SCML1 (Scm polycomb group protein like 1)
- GRPR (gastrin releasing peptide receptor)
- RNASEH1 (ribonuclease H1)
- ADI1 (acireductone dioxygenase 1)
- TRAPPC12 (trafficking protein particle complex subunit 12)
- FSD1L (fibronectin type III and SPRY domain containing 1 like)
- MATN3 (matrilin 3)
- BEND2 (BEN domain containing 2)
- FOXN2 (forkhead box N2)
- PPP1R21 (protein phosphatase 1 regulatory subunit 21)
- STON1 (stonin 1)
- PUM2 (pumilio RNA binding family member 2)
- ABCA1 (ATP binding cassette subfamily A member 1)
- RS1 (retinoschisin 1)
- CDKL5 (cyclin dependent kinase like 5)
- SCML2 (Scm polycomb group protein like 2)
- MIR4768 (microRNA 4768)
- REPS2 (RALBP1 associated Eps domain containing 2)
- PDHA1 (pyruvate dehydrogenase E1 subunit alpha 1)
- NHS (NHS actin remodeling regulator)
- TXLNG (taxilin gamma)
- S100G (S100 calcium binding protein G)
- RBBP7 (RB binding protein 7, chromatin remodeling factor)
- MIR548AX (microRNA 548ax)
- MAP3K15 (mitogen-activated protein kinase kinase kinase 15)
- PHKA2-AS1 (PHKA2 antisense RNA 1)
- PHKA2 (phosphorylase kinase regulatory subunit alpha 2)
- PPEF1 (protein phosphatase with EF-hand domain 1)
- ADGRG2 (adhesion G protein-coupled receptor G2)
- EIPR1 (EARP complex and GARP complex interacting protein 1)
- CTPS2 (CTP synthase 2)
- WDR35 (WD repeat domain 35)
- DAZ1 (deleted in azoospermia 1)
- CEPT1 (choline/ethanolamine phosphotransferase 1)
- DRAM2 (DNA damage regulated autophagy modulator 2)
- WDR77 (WD repeat domain 77)
- C1orf162 (chromosome 1 open reading frame 162)
- LINC01160 (long independently transcribed non-coding RNA 1160)
- GUSBP9 (GUSB pseudogene 9)
- DDX20 (DEAD-box helicase 20)
- INKA2-AS1 (INKA2 antisense RNA 1)
- INKA2 (inka box actin regulator 2)
- SYAP1 (synapse associated protein 1)
- CHI3L2 (chitinase 3 like 2)
- DENND2D (DENN domain containing 2D)
- LRIF1 (ligand dependent nuclear receptor interacting factor 1)
- CD53 (CD53 molecule)
- OVGP1 (oviductal glycoprotein 1)
- ATP5PB (ATP synthase peripheral stalk-membrane subunit b)
- RAP1A (RAP1A, member of RAS oncogene family)
- CIMAP3 (ciliary microtubule associated protein 3)
- PGBP (pepsinogen B, pseudogene)
- RBM15 (RNA binding motif protein 15)
- LOC440600
- KCNA3 (potassium voltage-gated channel subfamily A member 3)
- SLC44A1 (solute carrier family 44 member 1)
- LAMTOR5 (late endosomal/lysosomal adaptor, MAPK and MTOR activator 5)
- SLC16A4 (solute carrier family 16 member 4)
- KCNC4 (potassium voltage-gated channel subfamily C member 4)
- PROK1 (prokineticin 1)
- KCND3 (potassium voltage-gated channel subfamily D member 3)
- CYMP (chymosin, pseudogene)
- KCNA2 (potassium voltage-gated channel subfamily A member 2)
- KCNA10 (potassium voltage-gated channel subfamily A member 10)
- FGF1 (fibroblast growth factor 1)
- CWF19L2 (CWF19 like cell cycle control factor 2)
- OR11H2 (olfactory receptor family 11 subfamily H member 2)

Low copy number (789):
RPS6KA6 KYAT1 UVRAG DNAJB3P SYT16 UGT1A8 UGT1A3 UGT1A4 UGT1A9 UGT1A10 UGT1A5 UGT1A6 UGT1A7 SLC16A14 FBXO36 TRIP12 DTX2P1-UPK3BP1-PMS2P11 LOC284009 SCN8A ALPK1 CLDN14 TENM4 CIT CCDC158 TPBGL
OR2AT4 MIR326 KLHL35 RPS3 SNORD15A SNORD15B KCTD21 KCTD14 OMP CLNS1A AAMDC THAP12 GDPD4 INTS4 WNT11 LINC03033 MIR4696 LIPT2 ARRB1 DNER GBX2 ASB18 POLD3 KCNE3 GDPD5
SERPINH1 MOGAT2 LOC283214 UCP2 UCP3 DNAJB13 COA4 P4HA3 MRPL48 SLCO2B1 AQP11 B3GNT6 NDUFC2 NDUFC2-KCTD14 THRSP ALG8 MYO7A TSKU RSF1 GAB2 SNORA70E DDIAS FAM181B CCDC90B PCF11
RAB30-DT RAB30 PGM2L1 RNF169 SPCS2 NEU3 P2RY6 RELT FAM168A SBF2 NARS2 TAOK3 PTPN13 DRC11 PLEKHB1 MTERF1 PPME1 DGAT2 MAP6 RBM19 PRCP C2CD3 MIR708 MIR5579 CAPN5
EMSY ANKRD42 USP35 CHRDL2 LINC00558 XRRA1 ARHGEF17 P2RY2 MIR4300 FCHSD2 PAAF1 HIKESHI EED CCDC81 MIR548AL FZD4 OR7E2P PAK1 ANKRD20A8P TEKT4 LOC442028 KSR2 CCDC89 GUCY2EP LRRC32
RAB6A PRSS23 GRM5-AS1 PICALM LOC100506368 PID1 MAL KCNIP3 PROM2 TMEM126B CREBZF TMEM126A ACER3 CTSC NRG3 TXNDC9 LYG1 LIPT1 C2orf15 MRPS5 ZNF2 ZNF514 TMEM135 TRIM43 COA5
UNC50 BCYRN1 MGAT4A KANSL3 FER1L5 LMAN2L ANKRD39 ANKRD23 CNNM3 CNNM4 MIR3127 LYG2 MITD1 EIF5B MRPL30 REV1 CHST10 PDCL3 TSGA10 FAHD2A TRIM43B RAB38 SYTL2 NAP1L2 PABPC1L2A
PABPC1L2B NAP1L6P FAM226A FAM226B IL33R MIR4772 IL18RAP IL18R1 MIR4490 PHKA1 FAM178B SEMA4C PLXDC2 LONRF2 RPL31 SNORD89 CNOT11 RNF149 MIR5696 TBC1D8 NMS AIMP2 STEAP1B USP42 TYR
CNTN5 MAP2K4P1 TSIX CHIC1 CDX4 XIST EIF2AK1 SLC67A2 TMEM182 SLC9A2 RTL3 MIR4328 P2RY10 INPP4A PSMD10 RIPPLY1 PRPS1 DNAAF6 RBM41 HIF1A CRACDL PMS2 IL1R2 NOX4 UPRT
FTX RLIM PBDC1 MIR374C MIR545 MIR374B MIR374A MIR421 ZCCHC13 RFX8 LINC00891 LOC100132741 LPAR4 PRKCH LOC646762 TEX13B VSIG1 TSC22D3 COL4A5 TBC1D8B PWWP3B RADX CCDC83 SNORA35 MIR1298
MIR1911 MIR1264 MIR1912 MIR764 MIR448 IL13RA2 LUZP4 IL36R TCEAL6 BEX5 GPRASP2 NXF4 CSTF2 NOX1 XKRX TRPC5OS PGK1 COX7B CYSLTR1 TAF9B PGAM4 MAGT1 MAGEE2 JPX TTC3P1
MAGEE1 SLC16A2 MIR384 FGF16 RPS4X CITED1 TAF1 OGT INGX TENT5D GPR174 BACE1 BACE1-AS CEP164 RNF214 COL4A6 IRS4 CLDN2 RNF128 ALG13 MORC4 MIR4329 MAPK10 IL1R1 RAB40AL
GPRASP1 LINC00630 ARMCX5-GPRASP2 ARMCX5 GPRASP3 TMSB15A ZMAT1 TAF7L GLA BTK SRPX2 RPL36A-HNRNPH2 ARMCX4 HNRNPH2 RPL36A TIMM8A ARMCX1 PLEKHM3 CRYGC CRYGD CRYGB CT83 MAP4K4 AGTR2 SLC6A14
MIR4268 CENPI TMEM35A TRMT2B KCNE5 NXT2 ZDHHC9 NEXMIF SLC9A4 ERCC6L PIN4 GCNA CXCR3 RPS26P11 IDH1-AS1 IDH1 RPE CRYGA METTL21A FZD5 MIR4775 CCNYL1 ITM2A SH3BGRL MIR548M
CHPF TMEM198 MIR3132 MIR3131 TTLL4 RNF25 SLC23A3 STK36 ASIC4 WNT10A CYP27A1 WNT6 CNOT9 PRKAG3 SLC11A1 CTDSP1 DNPEP MIR26B VIL1 ZFAND2B SPEG CFAP65 CRYBA2 LOC100129175 FEV
GMPPA RETREG2 ZNF142 MIR375 BCS1L ABCB6 IHH PLCD4 DES LINC00608 USP37 CDK5R2 TUBA4B GLB1L DNAJB2 PTPRN ATG9A RESP18 STK16 MIR153-1 ANKZF1 TUBA4A ITGB1BP2 ZMYM3 GJB1
NONO SLC4A3 STK11IP ESX1 ATG4A CAPN6 TCEAL4 TCEAL3 TCEAL1 SERTM2 OBSL1 NUP62CL INHA AMOT PCSK7 TAGLN LOC100652768 MIR1277 ARMCX2 PLS3 TCEAL5 BEX3 RAB40A BEX2 TCEAL9
TCEAL7 TCEAL2 BEX4 TCEAL8 SYTL4 TNMD TSPAN6 ATP7A UTP14A XPNPEP2 RAB33A SASH3 UBE2DNL APOA4 NPAS2 TGIF2LX CPXCR1 FHL2 MRPS9 GPR45 TGFBRAP1 LINC01114 POU3F3 PANTR1 LINC01102
FLJ44635 HDAC8 MYL1 POU3F4 BRWD3 CXCR1 NHEJ1 CATIP TMBIM1 CXCR2 CXorf65 FOXO4 IL2RG SNX12 SLC7A3 CREB1 GUCY2F RTL9 TMEM31 CRIPTO3 DCX SIDT2 IL13RA1 ZCCHC12 ARMCX3
ARMCX6 RBMXL3 SNORA69 RPL39 PGRMC1 SOWAHD SLC25A5-AS1 SLC25A5 LONRF3 NKAPP1 TMEM255A NKAP UPF3B ZBTB33 RNF113A BEX1 ZDHHC15 PCDH19 DRP2 RHOXF1 TRPC5 SLC25A14 GPR119 RBMX2 ENOX2
AIFM1 APLN ZNF280C BCORL1 OR13H1 ABCB7 ZNF711 POF1B SATL1 SIK3-IT1 TSLIG2 APOA5 APOC3 ZPR1 MAP2 ACADL C2orf80 LOC100507443 KANSL1L HMGN5 FARSB AAMP GPBAR1 PNKD CNPPD1
CXCR2P1 RUFY4 CARF WDR12 SLCO3A1 NLGN3 MED12 MORF4L2-AS1 MORF4L2 LOC286437 SNORD96B FAM199X SLC25A53 ZCCHC18 AMMECR1 TMSB15B H2BW2 NXF5 STEEP1 LAMP2 NDUFA1 UBE2A MIR766 ATP1B4 AFF3
ARL13A ACSL4 ARHGAP36 IGSF1 SMARCA1 ATRX WASHC2A APOA1 BUD13 RTL5 PIKFYVE PTH2R CYLC1 LANCL1 CCDC140 MOGAT1 ARPC2 DLGAP1 FAM117B ICA1L IGFBP5 RPL37A DNAH7 PLP1 PAFAH1B2
LOC200726 ADAM23 LHFPL1 KLHL13 WDR44 TP53 NKRF SEPTIN6 AKAP14 KCNE4 PRR32 ELF4 RAP2C STK26 SNORD11B SNORD11 SNORD70 NOP58 NAP1L3 CD28 TNS1 IGFBP2 MID2 CHRDL1 RAB9B
GLRA4 NRK SERPINA7 EEF1B2 SNORA41 SNORD51 MIR3130-1 MIR3130-2 DOCK11 CT47A5 CT47A12 CT47A2 CT47A11 CT47A1 CT47A6 CT47A7 CT47A8 CT47A4 GLUD2 CT47A3 CT47B1 CT47A9 CT47A10 KIAA1210 THOC2
CUL4B NXF3 KLHL4 DCAF12L1 MBNL3 SH2D1A TNP1 UNC80 APOOL HDX EPHA4 LOC643486 CPS1 CPS1-IT1 PAX3 SGPP2 FAM133A CTLA4 ACSL3 PECR TMEM169 TEX13A MIR3978 NDUFS1 GCSHP3
CMKLR2 MDH1B FASTKD2 RAB3C SLC25A43 C1GALT1C1 MCTS1 ICOS TBX22 ATIC FN1 LINC01963 NRP2 CNOT8 XRCC5 PABPC5 NBPF1 LINC00900 CYP20A1 SCG2 FAXDC2 COG6 TANC1 INO80D ZDBF2
SIK3 CREG2 CPO CHM FAHD2B FRMD7 SUMO1 GEMIN5 SERPINE2 MRPL44 LOC100287010 GK5 H3P6 AP1S3 SMARCAL1 MIR2355 ANKK1 NCAM1-AS1 TMPRSS5 TMEM164 XIAP CROCC ACTRT1 MRPL22 MIR4301
CCL20 LOC100129520 DCAF12L2 WDFY1 CLDN25 RAPH1 ABI2 MIR5702 LOC100130451 TTC12 PAK3 HTR2C FGF12 CADM1 NXPE2 LRCH2 FIRRE FAM124B CUL3 HTR3A ZW10 USP28 GPR55 LOC151484 LOC646736
SLC19A3 DIRC3 ARHGAP6 DAW1 MIR548AN XRCC6P5 LINC00607 VWC2L-IT1 MIR548F2 HTR3B HTR2B PSMD1 SPATA3-AS1 SPATA3 LINC00471 MIR4439 B3GNT7 SNORD82 SNORD20 SNORA75 IRS1 COPS7B PDE6D MIR1471 NPPC
PTMA REXO2 SLC19A4P MFF MIR5703 TM4SF20 C2orf72 ABCA13 NNMT TEX44 NXPE4 LOC151475 CAB39 BARD1 ARMC9 MIR4777 NUCLEOLIN ITM2C ESPNP COL4A3 MREG VWC2L C11orf71 TFDP2 SPHKAP
MIR4776-2 MIR4776-1 ZBTB16 ALPP NXPE1 RBM7 AGFG1 LRGUK DSCAML1 LARP1 BMPR2 DOCK10 DRD2 C12orf75
